# abnormal glenoid fossa morphology

Organism: Mus musculus
Source: Mouse Genome Informatics, Mammalian Phenotype annotations of single-gene genotypes

any structural anomaly of the shallow, pyriform articular surface located on the lateral angle of the scapula; it is directed laterally and forward and articulates with the head of the humerus

Genes whose perturbation gives this phenotype (2):
- Chd7 (chromodomain helicase DNA binding protein 7): Chd7<Looper>/Chd7<+> PMID:24840056
- Gsc (goosecoid homeobox): Gsc<tm1Pgr>/Gsc<tm1Pgr> PMID:9533949

Identifier: MP:0030831
Synonyms: abnormal glenoid cavity morphology; abnormal glenoid fossa of scapula morphology
Parent terms: is a abnormal scapula morphology
